GO term: cold acclimation
Species: Homo sapiens
Database: Gene Ontology annotations
Description: Any process that increases freezing tolerance of an organism in response to low, nonfreezing temperatures.
Identifier: GO:0009631
Parent terms: is a response to cold
Aspect: biological process
Evidence codes: IDA direct assay; IEA electronic annotation; ISS sequence or structural similarity

Genes annotated directly (3):
- APPL2 (adaptor protein, phosphotyrosine interacting with PH domain and leucine zipper 2): involved in, ISS; IEA
- PRKAA1 (protein kinase AMP-activated catalytic subunit alpha 1): involved in, IEA
- SAXO1 (stabilizer of axonemal microtubules 1): involved in, IDA PMID:25673876
